Transcription factor: Nr3c1 (nuclear receptor subfamily 3, group C, member 1) (part 4 of 5)
Species: Mus musculus
Database: TFLink, small- and large-scale evidence

Targets, continued:
Rlim, Efna2, Gsx1, Fst, Ifi27, Timm21, Rgs6, Bend6, Pabpc2, Adss2, Ina, Dhx40, Fhit, Hars1, Plpp4, Id3, Sdk1, Gm20403, Zfc3h1, Bcr, Sc5d, Tmem120b, Acsl5, Itgb1, Stoml2,
Smcr8, Ca2, Nuf2, Pcbd1, Fbxo34, Oser1, Vmn2r1, Gphb5, Fibcd1, Dr1, Cygb, Trip12, Il31, Fam107a, Mterf4, Mast2, Cep41, Barhl2, Ube2f, Arfip1, Togaram1, Taf4, Hormad2, Atp5pf, Dyrk1b,
Snrnp48, Atxn7l3b, Rad54l2, Spx, Zfp41, Klhl34, Mical1, Washc5, Cfap97d2, Rhoh, Or1l8, Mtx3, Dennd10, Plec, Pias2, Ap4m1, Lrr1, Serpine1, Gm9996, Tipin, Klf13, Celf3, Rassf8, Cfap119, Krtap17-1,
Tbk1, Usp18, Spats2l, Ypel3, Abhd18, Hax1, Espl1, Polk, G0s2, Inhbb, Arhgap25, Kcnj14, Rit1, Crybb1, Pcdhb16, Rtl8b, Shox2, Setd6, Katnip, Aatk, Gm5627, Tgfbr1, Ubap1, Jak1, Cep57,
Slc5a12, Gpr142, Zfp868, Acad10, Tomt, Krt4, Cenpf, Cpa6, Awat2, Uaca, Adgrg4, Mgl2, Arhgap27, Bend7, Trappc8, Clock, Ankrd34b, Bcorl1, Dnajc30, Natd1, Eif3j1, Elp1, Map4k1, Glo1, Atg3,
Dhx57, Zfp523, Prkag3, Tbc1d22b, Ciapin1, Ppp1r18, Prss54, Zfp595, H2-M9, Pcgf2, Scamp4, Tmem238, Cry2, Frrs1l, A630001G21Rik, Crcp, L1td1, Stmn1, Ldlrap1, Cabp5, Prpsap2, Eif3m, Akt1s1, Ap1g2, Celsr2,
Gper1, Stab1, Rabep2, Dpysl3, Srbd1, Tet1, Sytl2, Myl1, Slc10a1, Wscd2, Apbb1ip, Lgi4, 4930556J24Rik, Mapk8ip2, Hnrnpm, Tceal5, Poc1b, Aanat, Egfl7, Lyrm9, Mta1, Havcr2, Zfp579, Khk, Rock2,
Mn1, Pde4c, Neu1, Xbp1, Cdkl4, Phgdh, Gm15217, Ccdc163, Grpel2, Card9, Shc1, Sebox, Nkain1, Rsph1, Coro2b, Sptssb, Nipsnap3a, Hes7, Mak, Trim47, Pkd2l1, Zdhhc24, Gm3029, Prss42, Zfp637,
Kremen1, Cox6a1, Cdk17, Prok1, Nptx2, Mfsd6l, Gtf3c5, AK157302, Mpst, Cracd, Tcaim, Oit3, Myh2, Cs, Tmem221, Lysmd4, Sptlc2, Ccnq, Rad51ap2, Brdt, Or2r11, Rslcan18, C1ql4, Zfp772, Slurp2,
Bltp1, Gm3646, Or2y6, Zkscan5, Npy1r, Cpeb2, Dmkn, Nfam1, Huwe1, Fasl, C1galt1c1, BC048562, Ifi30, Col11a2, Evi5l, Guca2b, Rspo4, Txlng, 4930519G04Rik, Letmd1, Dnal4, Tmem255a, Ddx21, Grid2ip, Jmjd8,
Cd2, Gvin1, Hbq1b, Tmem52b, Bcap29, Efcab14, Rrbp1, Xkr6, Chit1, Dntt, Clybl, Col24a1, Stra6, Cyp2d34, Zfp92, Fbxo46, Csnk2b, Impg2, Mboat1, Gbp11, Macrod2, Sec14l3, Chrnd, Prkag2, Polr2m,
Wfdc18, Cyp2j9, Tshz2, Larp6, Tspan12, Sstr3, Ddo, Ntn5, Alpk2, Ctxnd1, Zfp36l2, Zfp853, Il17d, Trmt44, Chd7, Ifrd2, Pgap6, Bckdha, Ypel4, Sdha, Saa2, Gm6408, 1700012B07Rik, Crlf2, Dbi,
Nipsnap1, Tmtc3, Etv3, Ppp1r8, Tex2, Slc3a2, Or2w25, L1cam, Nmnat2, Tbc1d22a, A230072I06Rik, Sf3b4, Klrh1, Prkar1b, Palb2, Aarsd1, Tmem92, Katnal2, Nxph1, Ms4a19, Bola1, Ccr1l1, Psmb9, Prickle2, Lgals8,
Pcdhgb1, Or1ak2, Trim40, Cyp2c39, Raf1, Chp1, Ndufb11b, Ddx28, Vcam1, Ppp2r3c, Chrna9, Arl15, Tmem87a, Gdpd2, Defb52, 4930470P17Rik, Ntrk2, Mtrex, Lect2, Cog2, Frat2, Pde7b, Slc30a6, Vps72, Sox9,
Stxbp5, Ska2, Dok6, Yod1, Rnf26, Slc22a16, Cdon, Tmem86a, Kcnj8, Scpep1, Chchd4, Bcas2, Trbj1-5, Dync1h1, Haus1, Pcgf5, Pou3f1, Tek, Myo9b, Dleu7, Septin7, Galnt12, Spryd7, Wdr89, Srcap,
Tenm2, Atg14, Aff1, Krtap22-2, Tspan33, Or12d16-ps1, Pmp22, Ugcg, Gpr85, BC048679, Marchf6, Zfp474, Fbxw21, Dpy19l3, Oas3, Tfpi, Casp12, Fads1, Cd300c2, Ch25h, Ptprcap, Pnma8b, Nudt19, Ncbp1, Srfbp1,
Snx16, Bptf, Phldb1, Vrk2, Psmg3, Dsc2, Hagh, Kcnma1, Zc3h18, Vmn1r172, Tnnc1, Dctn2, Phyh, Naa12, Armh1, Atp2b3, Tbr1, Dnajc2, Hspa1b, Il36b, Adgre4, Mfsd8, Dda1, Ufsp1, Porcn,
Mrpl38, Cds1, Ehf, Tcf25, Gnl3l, Ighv1-31, H2-M10.2, Aldob, Adcy2, Cmpk1, Zfp455, Atp5f1e, Nsl1, Ddost, F2rl1, Vmn1r205, Tufm, Rinl, Itgam, Or6d15, Tnnt2, Traj2, Trmu, Mif, Cpt1c,
Cldn18, Rpl10a, Tut7, Hsdl2, Bax, Tex54, Acbd6, Kcnh8, Tbc1d19, Klk1b21, Zfp213, Ceacam2, Cep290, Gins2, Gbf1, Ipo13, Rgmb, Or13c25, Hhla1, Or6z7, Etnppl, Rdh16f1, Ccl1, Scgb1b24, Gng11,
Chn2, Zmat5, Slc49a4, Rabgap1l, Hectd3, Relb, Osbpl5, Sack1h, H2ac13, Ighv2-5, Suv39h2, Sct, Atf7ip2, Adamtsl2, Dffb, Uroc1, Atf3, Ifih1, Dcp2, Serpind1, Cep44, Cdk5rap1, Cask, Mrps2, Dhrs1,
Nrn1l, Bhmt2, Trbj1-6, AA986860, Dmac1, Ccnl1, Rasal2, Traj35, Ugt3a1, Csrp2, Bcs1l, Rngtt, Kcnip1, Rps19, Tnni3, Zbtb10, Fyco1, Vwf, Aida, Sqstm1, Napa, Sult5a1, Gcsam, Hsf2bp, Cmklr1,
Tmem59, Smc6, Tsku, Elfn1, Cd68, Chrd, Txndc9, Gm21992, Ephb1, Fbrsl1, Cdh18, Kansl1l, Cpt2, Gm8281, Akap4, Chst15, Masp2, Dbp, Slc9a2, Eif4a3l1, Slc67a2, Ormdl3, Sbk3, Trpv3, Gm16485,
Ces1f, Tmem139, Mthfd1, Gm10837, Mup18, Batf3, Ap4b1, Mettl22, Tex26, Plscr4, Sacs, Coxfa4l3, Slc20a1, Vsig10l2, Zfand2a, Igkj3, Kdm1a, Zzef1, Bdnf, Igsf1, Grid2, Kdm7a, Ube2n, Aicda, Pyroxd1,
Trbv15, Cxadr, Grem1, Cops7b, Ankmy2, Cacna1i, Tpt1, Lsm6, Capn15, Dhrs4, Zbtb14, Jade2, Slc23a1, Csgalnact1, Apol11b, Rims1, Pml, Glrp1, Ifit1bl2, Slfn3, Srp68, Pias3, Dbnl, Kcnab3, Ccnjl,
Rora, Crybb2, Uxs1, Galk1, Iglj3p, Zfp40, Rab3a, Tram2, Snx24, Ctif, Pgd, Trdc, Ddx4, Cdiptos, Hspe1, Oscp1, Cdc42ep2, Hexa, Gcn1, Epm2aip1, Atp8b2, Gm13283, Fam184a, Igll1, Mxd3,
Setd5, Sugp1, Magel2, Adgb, Ppfia1, Zdhhc14, Zkscan7, Fbln7, Osmr, Mfhas1, Kdm5c, 4933427D06Rik, Scrn2, Arf1, Cimap1c, Slain1, Or4d1, Tcof1, Muc3a, A630095N17Rik, Zfp324, Lypla1, Hpse2, Zfp69, Gm26920,
Gfra2, Ptpn11, Trappc11, Gde1, Ppard, Myoz3, Smtnl2, Pnck, Mettl15, Ostf1, Slc25a20, Irf3, Abtb2, Il17c, Ogfod1, Col4a1, Il20, Elavl1, Prg4, Nxn, Coq10b, Trp53inp1, Trappc14, Mylip, Kdm6b,
Cdk2ap1, Serpina9, Hhat, Mettl16, Spmap2l, Slc22a29, Tbc1d20, Krt6a, Rb1cc1, Klhl20, Polr2i, 1700056E22Rik, Entpd1, Prm1, Sv2b, Slc1a3, Slamf8, Rhd, Npy, Akr1b10, Cstdc5, Mcpt8, Crem, Gsdmd, Vmn2r112,
Nts, Slc26a9, Trim13, Hs3st4, Tmem273, Polr2f, Col6a6, Hspa14, Isg20, Tfap2c, Vipas39, Or1e1f, Fam227b, Atp1a3, Kcnk3, Mab21l2, Ctsh, Topors, H2ac21, Gem, Casp9, Tcstv2b, Pdzd7, Fblim1, Rps5,
Rps25, Xdh, Topbp1, Kif6, Zfp108, Ifi209, Tmem235, Mga, Gak, Dtd2, 4930522L14Rik, Kcnj6, Fxyd5, Lrrc36, Tfpt, Cenpu, Gng13, Zfp950, Top3a, 4933428G20Rik, Pcgf3, Slc16a10, Rpap3, Atp6v0d1, Ppp1r9b,
Krtap10-33, Gm8356, Depdc7, Prokr1, Acox3, Cyp3a57, Ralgps1, Snapc4, Aplp1, Ccnd1, Alg13, Notch1, Dhrs2, Zswim1, Smim20, Adpgk, Il1rap, Xkr5, Ifi44l, Sms, Igkv5-48, Cnot6l, Nacad, 4933416I08Rik, Fcna,
Chrnb1, Selenop, Tmem9b, Man2c1, Fam221b, Atp1b2, Slc25a45, Csrp1, Dcbld1, Rpsa, Dusp16, Pdk1, Dnaaf1, Slc27a5, Ttll10, Traj32, C1s1, Pcdha5, Ipo11, Trip4, Doc2b, Atp6v1g1, Ptger1, Pdss1, Nsun3,
Atr, Slf2, Msmo1, Septin2, Phip, Coa7, Clcn7, Eif3j2, Adgra1, Ncaph2, Sh3bp2, Exosc3, Catspere2, Gucy1a2, Calu, Nfasc, Klf14, 4930558K02Rik, Hmmr, Zc3h3, Mier2, Plppr1, Or51r1, Nkx3-2, Dnai7,
Cdh1, Klk1b11, Faim2, Dtl, Rpl9-ps6, Trf, Hsf4, Igkj1, Yars2, Sars2, Hmgcr, Rsph3a, Clca4b, Thrb, Mettl26, Cyb561d1, Krt81, Ppp1r36dn, Vmn2r8, Ube2w, Polb, Negr1, Sf3b1, Grxcr2, Susd2,
Cripto, Spast, Pxmp2, Frmpd3, Bok, Gm20721, Ttc39b, Tbx4, AY074887, Pxmp4, Rpp14, Cnpy2, Ccnj, Spg11, Mup11, Sstr1, Tp63, Noct, 1700019A02Rik, Ube2e3, Atad3a, Lrfn1, Gm20708, Tubgcp3, Snw1,
Slc22a6, Lce1c, Mup14, Rbpms2, Gnat3, Cd81, Pdia4, Peak1, Efna1, Nxf7, Gstp2, Crk, Prdx6, Zbtb26, Abca14, Kmt2e, Cd209c, Tle6, Rnf19b, Astn1, Bloc1s1, Gm14326, 6430550D23Rik, Pex26, Lpo,
Epb41l5, Or52h2, Zfp764l1, E2f5, Mab21l3, Ankzf1, Gask1b, Or1o3, Tcerg1, Por, Fbxo30, Arhgef18, Slco1c1, Cntf, Sun5, Psmd10, Cdc42ep1, Phykpl, Luc7l3, Oscar, Pdp2, Sharpin, Hbp1, Adam24, Ap3m2,
Ccdc30, Hcn1, Nemp2, Plpbp, Sult6b2, Dhcr24, Anapc1, Trbj2-2, Ptprz1, Lrtm2, Rnf103, Lgi1, Pdpk1, Rec8, Or55b4, Acot5, Ube2ql1, Drc8, Echs1, Xpo4, Ighv1-50, Cnksr2, Pomgnt2, Zdhhc2, Ddx52,
Copb1, Irx1, 1810049J17Rik, Ccdc146, Mccc2, Capzb, Tapbp, Bri3bp, Ptpn6, Trim14, Arhgap20, Zfp956, Khdrbs1, Pnpla6, Grp, Kcns2, Crip1, Prrc1, Agpat3, Rab32, Zfp385c, Grem2, Islr2, Mylk3, Spata21,
Ift88, Rpl28, Tsc22d1, Igtp, Ctps1, Bace2, Gm43191, Mtap, Trhr2, Ldlrad1, Foxs1, Krtap29-1, Tmem150a, Hoxc13, Wdfy3, Mrtfb, Mrgprb4, Commd6, Coq3, Dsg4, Tfeb, Rbfox3, Kirrel2, Riox1, Ccdc117,
Prf1, Traj25, Naa20, Coq7, P2rx6, Pbk, Stap1, Wdr54, Smpd4, Uhmk1, Rmnd5a, Mageb16, Clgn, Chn1, Rpl10, Cabp1, Uba1, Gosr2, Nxnl1, Il11, Lmtk2, Mthfsl, Prop1, Slc29a3, Dctpp1,
Casp16, Prrt3, Apba3, Axin2, Wmp, Tmem186, Peg3, Derpc, Ifnar1, St8sia1, Sp9, Ppp1r15b, Htr6, Pgrmc2, Naa60, Ctsa, Polr1c, Jakmip3, Tk1, Trappc9, Zfp729b, Gm19345, Calhm3, Rasgrp4, Pacrg,
Mgarp, Prl2c3, Taf1, Gm12830, Prr27, Gm21750, Obp2b, Sec14l4, Slc28a3, Ghrhr, Pard6b, Hnrnpa3, Card19, Nek9, Ubald2, Mecp2, Washc4, Ino80, Pnma5, Mapt, Ciart, Wdr6, Ppm1m, Yy2, Trex2,
Tigd2, Cfap57, Gm43517, Golm1, Kdm4a, Rbks, Wdfy4, Filip1l, Cox17, Dicer1, Gng4, Sap30, Scd4, Lamb2, Kctd20, Fbf1, Klhl10, Aifm3, Tmed9, Cdc42, Afp, Gucy1a1, Kcnh3, Npc1l1, Tcf7,
Slc25a3, Snx14, Slc67a1, Platr25, Hdac4, Ccdc138, Maneal, Gm11627, Miox, Stat5a, 5730522E02Rik, Msantd3, Me3, Smok2b, Cacna1c, Tas2r138, Trim69, Fam171a2, Nadsyn1, Arsg, Ly96, Prkdc, Mettl2, Clic1, Slc2a6,
Top1, Ppil3, Pet117, Gm11034, Kif3b, Nckap1, Rps28, Rpusd1, Mcmdc2, Gm6658, Tchp, Zfp54, Rnf180, Zranb2, Skint2, Stx12, Chtf8, Arhgap44, Ift81, Tectb, Ap4e1, Prkag1, Tor1b, Elmod2, Hnrnpf,
Snd1, Zfp839, Dpf2, Ubp1, Lgr5, Rpl37a, Csn3, Slc35a5, Slc4a9, Dedd2, Mfap3, Wdcp, Pde8a, Ngb, Fbp2, Rrp36, Phpt1, Pcdh7, Spmip8, Nek2, Kctd13, Map3k19, Fgfrl1, Slc44a2, Rab6a,
Arhgef38, C1rl, Crp, Pth2r, Gsdma2, Inf2, Cyp4f14, Megf10, Grk4, Ctla2a, Rilp, Pcdhac2, Sptbn1, Cacna2d3, C1qbp, Ubr3, Htra2, Saa3, Pla2g7, Sdc2, Tex261, Rpe, Ccdc154, Ighv8-12, Vps25,
Glt6d1, Ap3d1, Zdhhc16, Ptpn7, Morn2, Bod1l, Aldh1a1, Rcor3, Cd274, Hmgcl, Fyn, Nxpe2, Rdh12, Ikbke, Sox10, Zfp697, Wnt11, Arfrp1, Cd300ld3, Coq4, Dhx29, Usp28, Chchd1, Mef2c, Mamstr,
Cdip1, Gsn, Bola2, C4bp, Pals1, Csf2rb, Nme4, Tigar, Cftr, Pllp, Ube2b, Vav2, Pate14, Trav12-2, Capstert, Dennd3, Apoc3, Uchl5, Cyhr1, Ppig, Gm10217, Fez2, Fsip2, Jund, Zfp711,
Ndfip1, Zcchc10, Il6ra, Fam216b, Syde2, Slc9a7, Ly6c1, Itgb1bp1, Cbln3, Tssk6, Mlana, Ube2g2, Bmpr1a, Rab44, En2, Rasd1, Lrp6, Ighj2, Fbxl21, Mafk, Cln5, Gjb3, Trappc10, Zfp326, Or4a71,
Chst14, Fbxo22, Src, Aifm2, Atmin, Gm10577, Ptchd1as, Atp2a2, Isyna1, Ly6g6c, Cyp3a59, Gng5, Rflnb, Mtor, Gpr107, Nfic, Wwp1, Lgals3bp, Ankrd17, Prpf38a, Exosc7, Tle3, Ift22, Plch2, Kcnk7,
Rassf1, Rexo5, Ccser2, Rybp, Mmp11, Kdm5d, Abcc8, Btbd7, Ube2d2a, Papss1, Sirpb1c, Ddx3y, Copa, Ybx2, Seh1l, Glod4, Map1lc3a, Meikin, Podxl, Cstb, Akr1c20, Or8g27, Ccn4, Mmrn2, Pwwp2a,
Kcnk5, Mospd1, Rgs9, Or5d3, Ppp1r3b, Zfp442, Atp6v1h, Ripply2, Cldn10, A2m, Ttc29, Sh3bp4, Dnase2a, Shoc1, Igsf11, Gm21974, Asb6, Zfp445, Carhsp1, Myom3, Entpd5, Iqub, Zfp750, Ttc16, Gm10715,
Myrip, Hmgn3, Fbxo47, Gm21972, Ppp1ca, Wdr3, Slc22a28, Pirb, Klhl32, Rgs22, Celsr1, Zfp386, Tbx15, Yipf6, Bud31, Birc2, Dlc1, Foxo3, Sh3pxd2a, Edem1, Apcdd1, Hgs, Kif22, Rnd1, Mepce,
Nphp1, Pitpnm2, Zfp949, Serpinc1, Nup188, Ifnar2, Rab26, Mims1, Camsap3, Pgbd5, D1Pas1, Prl2b1, Slc60a2a, Nfkbie, Pak4, Tesk1, Mybpc1, Igsf10, Atp5mk, Uhrf2, Tmem208, 2700049A03Rik, Plek2, Zfp260, Arv1,
Pdhb, Thap3, Il15, Mmp7, Mgat5, Tm2d1, Bambi, Tagln2, Hfe, Smco3, Inpp5k, Egln3, Syt9, Klrb1a, Htra4, Ppp1r1c, Igkv4-81, Apc2, Slc15a1, Ss18, Zc3h14, Hmg20b, Ttl, Tmem210, Cks2,
Gdf3, Tcp11, Tanc1, Sirt3, Cox7a1, Etnk1, Kdelr2, Dyrk4, Cbr3, Fam163b, Lmf1, Rpp25l, Reck, Triap1, Gm20449, Ap1b1, Ptrhd1, Lst1, Pigv, Fap, Pde3a, Lilrb4b, Adcyap1r1, Pank2, Lmna,
Ubtfl1, H2ac8, Tmem19, Anapc16, Arfgef3, Dync2li1, Cnrip1, Chac1, Tpp2, Jchain, Syndig1l, Apc, Fgg, C4b, Plet1, Zfp60, Orc3, Pnrc2, Spop, Gpr34, Rell2, Arhgap10, Ntf5, Tmem38b, Git1,
Cxcl14, Cops3, Selenoh, Cenpc1, Nono, Slc6a2, Rpl11, Pcdhb3, Gm6525, Fam181a, Lpin2, Extl1, Bzw1, Hmx3, Gm3604, Gtf2h5, Crabp1, Ppfia3, Sh2d1a, Fryl, Lrriq4, Sgk3, Ccp110, Ergic3, Rpl41,
Ntrk3, Per1, Arl6ip5, Gm10542, Fam216a, Fbxl15, Tyw1, Pigx, Fyttd1, Itih2, Atp5if1, Zfp825, Yif1a, Dock9, Shroom4, Rbm28, Nlrp6, Rnf146, Mrps18b, Pxn, Bcl2l14, Gsg1l2, Slc12a3, Atp13a3, Igfals,
Prrt2, Cpn2, Or13c7c, Sgk2, Nlrp1b, Tmem205, Pms2, A930033H14Rik, Gemin7, Tceal9, Ankrd6, Col25a1, Clec2e, A1cf, AI606181, Noa1, 4930512M02Rik, Sval3, Rasgef1c, Zfp286, Arhgef5, Ppm1b, Chil4, Slc6a9, H2ac23,
Alox12b, Sec22b, Atrnl1, Rbbp9, Krt34, Heph, Atad2b, Tcf7l2, Phf21a, Trappc1, Dnah7a, Smoc2, Pnoc, Wfdc1, Sema3a, Vac14, Arhgap17, Lsr, Fzd7, Galnt18, Ccnl2, Sorbs2, Snai2, Lama2, Clxn,
9930022D16Rik, Poglut1, Cfap61, Rnf38, Ctsz, Cog1, Nol4, Mims2, Fgf12, Ccdc158, Bcas3, Tnc, Plin4, Fsip1, Ccsap, Sdhaf3, Ppp1r13b, Slc39a13, Ccdc81, Gins4, Recql5, Adora2b, Ccdc136, Nopchap1, Bpi,
Fam220a, Defb11, Nedd8, Sart3, Serinc4, Pdzk1ip1, Sbno2, Lrch1, Gmeb1, Net1, Rnf32, Zbtb38, Ccdc126, Shisa8, Kmt2a, Plpp3, Plekha6, Zfp128, Snapc1, Gpatch2l, Tcf24, Acy1, Cdx2, Slc7a6, H2ac15,
Six4, Ap2a2, Cacnb4, Ca14, Rsph9, Siah2, Ccr1, Trbv13-1, Gm12353, Galnt10, Nemf, Vmn1r38, Trim67, Rsrc1, Pcdhga8, Pygo1, Pcp4, Zfp655, Mybpc2, Uba3, Nubpl, Krt80, Rhbdl1, Thap4, Sec22c,
Dnah14, Pilrb2, Rhbdl3, Pym1, Fgr, Mks1, Nmi, Capn5, Mkrn2os, Plpp5, Ednra, Traf4, Pnmt, Zkscan2, Lbhd1, Irf9, Klk11, Serpina11, Ccdc180, Capsl, Ddrgk1, Defb4, Orm1, Osbpl7, Tm9sf2,
Dipk1c, Zfp146, Emsy, Skic8, Adm2, Pepf, Tmem216, Trim16, Esyt3, Mtmr11, Pnpla7, Gpalpp1, Agr3, Mmp24, Cps1, Spred2, Pcdh19, Brd8, Acot12, Tyrp1, Stx7, Cdkn1b, Or13c7d, Mapre1, Rmp64,
Taar1, Lss, Eif2b5, Adamdec1, Nsun4, Trpm5, Tmem71, Tlcd1, Tjp1, Ddx27, Zfp940, Rhbdd2, Tbc1d7, Trip10, Cdh7, Mns1, Tarbp2, Atad5, Zfp791, Clec4f, Slc36a2, H2ab3, Odad1, Atg4b, Adamtsl4,
Atg4c, Cyp4a10, Scn9a, Gsdma3, Pkp2, Zfp518b, Myo1b, Socs6, Pawr, Tmem50b, Bbs2, F8, Inpp5a, Zfp202, Elovl4, Atg2b, Marveld3, Ppp1r12b, 4930516K23Rik, Dmxl1, Zbtb5, Slc47a2, Psmb1, Amigo3, Slc39a5,
Cyp1b1, Trmt10c, Rnf10, Mycl, Padi6, St13, Gm17304, Rap1a, Gm14399, Snhg16, Gatd3a, Pank4, Gstcd, Nudc, Ube2h, Hnrnpul1, Chchd3, Nptn, Ly6g6d, Rnf138rt1, Moap1, Scd3, Ston2, 2410137M14Rik, Prdm12,
Gm136, Mrap, Iqcf6, Ints8, Vmn1r53, Cdh22, Sema3b, Ccr3, Gcm1, Tcp11l2, Gpr157, Cers5, Fbxl8, Bpifb9a, Gm10190, Foxq1, Rps19bp1, Myh15, Poc1a, Jmjd4, Rnf139, Kcnj10, Inpp5j, Mpp3, Frs3,
Tmem177, Dclre1c, Fgfr2, Cracdl, Pipox, Ercc8, Erg, Akirin2, Or9g8, Triml1, Engase, Cd79b, Optc, Tpcn2, Mettl5, Efnb1, Btnl1, Pard6g, Ift20, Igsf6, Cd209b, Tmem37, Zfp157, Ndufc1, Serinc5,
Hrob, Rasl2-9, Cnga3, Dmac2, Hcst, Top1mt, Commd9, Pkd2l2, Gm21961, Ext2, Matk, Lpcat4, Slc12a7, Zfp768, Ccdc24, Zmym6, Prss50, Ppp4r1, Ccdc162, Wdr37, 4930447A16Rik, Csad, Serpinb10, Derl3, Pigk,
Apoa2, Adcy5, Dcun1d1, Azin1, Cyb5r1, Stac2, Gm5475, Spon2, Or4f53, Luzp2, Utf1, Ighv6-5, Shroom1, Plaur, Mixl1, Nip7, Mlf2, 1700001J03Rik, Dennd2a, Eda2r, Or10a3n, Amn1, Ermap, Kcnk6, Tram1l1,
Chrnb3, Degs1, Ubox5, Zfp184, Nhlrc4, Dnlz, Adora2a, Ccn5, Enox2, Cep89, Srsf11, Zdbf2, Mdp1, Trpc7, Zswim3, Bach2, Ifnz, Itprid1, Ubtd1, Mthfd2l, Mrps30, Wdr11, Cfap77, Yeats4, Pdcd6,
A4galt, Evx2, Chmp4c, Cdh5, Nicn1, Or1j4, Btrc, Gabbr1, Lrp10, Pmm1, Cnot12, Dppa2, Smyd4, Acad9, Rsph4a, Fam162a, Cdcp1, Thbs4, M1ap, Zfp946, Defb26, Or7g34, Mrpl9, Tmed7, Asgr1,
Zfp518a, Fbxo38, Stn1, Ccno, Mtbp, Eef1akmt1, Cd48, C3ar1, Frmd4b, Sirt4, Cacnb1, Hspb7, Crym, Ndc80, Ptpn23, Paox, Ydjc, Ints6l, Paip2b, Dpysl2, Macroh2a2, Ccn3, Abcc12, Lyn, Spata2,
Tsen54, Armcx2, Fam90a1b, Tns3, Zpbp, Rarres2, Nnt, Or6c212, Jph4, Ranbp2, Gm10160, Ddt, Btn1a1, Arhgef39, Zswim9, Eml6, Gm9903, Zfp513, Gemin5, Nodal, Ano7, Lcp1, Gucd1, Rcc2, Gm29609,
Wdr81, Fscn3, Dnmt3b, Or8g22, Or8s8, Atl2, Ct47, Nfu1, Cfi, Brca2, Ghdc, Aqp9, Bpnt2, Golga2, Cdc25a, Hoxb8, Mras, Cyp3a11, Hnrnpa0, Kcnq5, Ropn1l, Wwtr1, Tbx6, Tctn1, Ces3a,
Insyn2a, Cfhr2, Lrp4, Cad, Polr1h, Numb, Mad2l1bp, Atp6v1c2, Hddc3, Eif2s3y, Ugdh, Lztr1, Fjx1, Efhd2, Colq, Dhx34, Il27ra, H60b, Ralb, Or10v9, Glra4, Calhm1, Sstr5, Arl1, Cd38,
Mynn, Zfp61, Akr1d1, Cab39, Calr, Rasl12, Atp5mf, Ddx46, Mob1b, Crtac1, Nup62cl, Hmgn2, Rps6ka3, Prkci, Hexim2, BC051142, Gm10509, Slc35h1, Ap5s1, Frem3, Rangap1, Znrf3, Trim30d, Samd12, Ccdc61,
Proser2, Fxyd7, Ttc9, Trhde, Prm3, Spata7, Rnf150, Erc1, Xrn1, Pdia6, Opn3, Cyp2e1, Mmp14, Cisd3, Zfp704, Vmn2r11, Cd55, Opn1mw, Rpl9, Glipr1l2, Ddx47, Gcnt2, Sergef, H6pd, Neb,
Snx31, Baz1b, Hcfc1r1, Lyrm7, Amigo2, Zfp865, Ube2a, Kcnn2, Cpt1a, Vamp4, Ikbip, Krtap4-27, Slc5a2, Fam162b, Ddx19a, Ly6g5b, Slc9c1, Riiad1, Ndufb11, Tfip11, Tigd5, Casp4, Afmid, Zfp78, Dtx1,
Hibadh, Aars2, Zfp472, Timd2, Itgb3, Atp6v1g2, Nmu, Senp3, Rab28, Sprr4, Ncor2, Ttll12, Tor3a, Mrgprf, Rgs9bp, Gtpbp4, Krt13, Gatm, Myo6, Kri1, Zpr1, Atrip, Cd200l1, Mab21l4, Larp4,
Exosc10, Dscc1, Pdpr, Cyp2a5, Gckr, Nscme3l, Satb2, Fam241a, Mri1, Brox, Vmn2r108, Abat, Eef1akmt4, Tecrl, Aldh1a7, Trmt61a, Ide, Foxj1, Csn2, Xlr3a, Tceal3, Ndor1, Igkj5, Nlrx1, Atpaf2,
Tmem132a, Lats1, Tmem223, Mpc1, Olig3, Ralgapa1, Gprin1, Gm5141, Zfp771, Il4ra, Mcm8, Cpsf4l, Skint8, Ralgapa2, Itgb1bp2, Det1, Cxxc1, Ptprm, Pgghg, Synpr, 2210418O10Rik, Nup37, Plaat5, Wnt7b, Arih1,
Ssbp3, Samd11, Tfb1m, Galnt9, Tcea1, Slc35a3, S1pr5, Polr1d, Tle5, Proc, Pif1, Aqp1, Fev, Cby3, Fam81a, Or10ak11, Kif26a, Gm28557, Cldn15, Oip5, Iqck, Hdac7, Gm17324, Map3k21, Skic2,
Gm9602, Eif3k, P2ry10, 9330159F19Rik, Scg5, Tob2, Eif5b, Dlg1, Pip, Hcar1, Pex16, Pgr15l, Tex15, Slc28a2, Gla, Lypd6, Ndst2, Musk, Fem1b, Zdhhc4, Sdhd, Heatr5a, Epb41l1, Aig1, Bace1,
Xrcc2, Gabra2, Map1s, Or8k3b, Syncrip, Bcl2, Lgi2, Adamts4, Rbm20, Ppfibp1, Crtam, Nynrin, Epc1, Akap17b, Trpm4, Slk, Gnai2, Rph3al, A530064D06Rik, Decr2, Dnai4, Atp6v0c, Tspo2, Epo, Dus1l,
Hes1, Tmem106c, Borcs7, Vgll4, Slfn2, Spc24, Sult2a1, Supt4a, Sh3kbp1, Nat2, Krtap6-6, Lrp5, Usp14, Grhpr, Dcun1d2, Hmga2, Slfn5, Evi2a, Gm8113, Pik3cb, Ggnbp2, Sohlh2, Gls2, Nprl2, Dhcr7,
Dnajc25, Glt8d1, Loxl3, Alkbh8, Ndufs8, Arhgef33, Id4, Pm20d1, Or5b97, Ago2, Nkx6-3, Parl, Prickle4, Trmt9b, Ggps1, Junb, Patl2, Tgm7, Abca13, Spaca7, Ak5, Gxylt2, Spink5, Mex3c, Dpysl5,
Bend4, Bak1, Psmb3, Or13p10, Acat3, Mlph, Sox4, Lrrc37, Igsf8, Nit2, Jkamp, Amigo1, Abcc2, Il17rc, Gbgt1, Dcdc2b, Prxl2a, Carinh, Zfp28, Stoml1, Rab9b, Prpf4, Slc9b1, Morf4l2, Dnm3,
Pla2g4d, Ube2t, Akap7, Lyset, Cd5, Ascl2, Vmp1, Gm4952, Zfand3, Thada, 1700113H08Rik, Itga7, Cpped1, Rbm25, Anxa9, Fetub, Rps18, Tmem17, Myo9a, Zfp953, Map3k4, Arfgap1, Olfm1, Il10, Mbnl1,
Hal, Ubiad1, Mink1, Mfap4, Pgam1, Cfb, Atp6ap1, Kcns1, Abhd14a, Heca, Plekhg6, Lrp11, Fut2b, Socs1, Aqp3, Mtr, Pgm2, Plekha7, Mtfmt, Map3k3, Or5al6, Slc9a5, Cd200, Psmd12, Gml2,
Eif6, Srgap1, Pals2, Msl2, Tnfaip3, Ccdc148, Cc2d2a, Zfp280c, Gga2, Sack1e, Ssr2, Nectin1, Gramd1a, Hoxa10, Ldah, Chst12, Epha6, Pola1, Slc14a1, Gabre, Hdx, Gdf6, Lrrc66, Flii, Ankrd54,
Ccdc92, Abhd5, Dbn1, Slc27a6, Tsfm, Ccdc127, Or4c12b, Pstpip1, Rapgef1, Prepl, Helz, Adgrv1, Dbil5, Syne1, Asb10, Cacfd1, Hoxb13, Pqbp1, Zfp141, Msantd5f6, Ccdc169, Gga3, Psmd3, Pot1b, Cutal,
Mllt10, 9530068E07Rik, Map9, Auh, Rnf113a1, Chil6, Dusp4, Dnase1, Cckbr, Rps20, P2rx2, Ggta1, Rfx1, Or4a47, Ttll9, Laptm4b, Xkr9, Fosl1, Klhl25, Srp19, Sumf1, Cyp1a2, Cdkn1c, Snap25, Ramacl,
Nudt5, Ndufa8, Nfkbia, Chrdl1, AB124611, Tmppe, Garin1b, Esco1, Ppp1r14a, Mgat3, Has3, Tmed10, Slc35a1, Pars2, Mbl2, Inpp5f, Gm10645, Pdgfd, Glb1l3, Cep85l, Sox6, Atp6ap2, Slc22a22, Qrich2, Vmn2r2,
Krtap6-2, Mrc2, Prox2, Gprasp1, Fchsd1, Kctd7, Fgf22, Mtus1, Hmgxb4, Barx2, Cyp7b1, Hoxb9, Sostdc1, Nifk, Mdfic2, Rpgrip1l, Clec16a, Nthl1, Prkab1, Zfp516, Scyl2, Edc4, Bst2, Gm28044, Asphd1,
Decr1, Rbm11, Gstt2, Scaf11, Nrn1, Adamts18, Rnf187, Mmp19, Ankrd27, Zc3h10, Synj2bp, Pvalb, Srsf1, Rgs20, Atg7, Apol8, Limch1, Spin2c, Ahctf1, Ric8a, Clcn6, Pld4, Bbs5, Exo5, Slc50a1,
Whrn, Erich3, Zfp646, Slc25a14, Txndc8, Zfp189, Galt, Sdhaf4, Ccdc62, Fam24a, Ube2i, Zbtb8os, Mettl9, Pitpnm1, Coq9, Acat2, Actl6a, B3galt5, Unc5d, Exog, Dnase1l2, Lage3, Pxdc1, Otx1, Sash3,
Wnt5b, Usp47, Acsbg1, Tektl1, Epor, Grifin, Myo18b, Trpm6, Pdzph1, Drc5, Pold1, Selplg, Arl11, Slc8b1, Slc30a9, Chil3, Tead3, Atp2a3, Hnrnpl, Cep70, Hs3st3a1, Zfr, Bag1, Abhd13, Ndc1,
Xirp1, Parp6, Ubb, Cavin4, Caprin2, Tac4, Map3k14, Csf3r, Cog4, Dnajb1, Dtwd1, Gm2174, Zfp605, Pbsn, Tnfsf10, St8sia2, Psph, Tigd4, Scgb1b19, Npy6r, Zfp644, Prss29, Dnajc5b, Ldhal6b, Gzmm,
Pold3, Tbccd1, Skic3, Tmc6, Swi5, Madd, Gm10309, Egr1, Mcm3, Smn1, Jag2, Atxn2l, Zfand4, Clec4n, Prdm1, Kansl2, Kcna5, Prdx1, Prss41, Gcnt4, Asnsd1, Tekt3, Dpyd, Inhbe, Mterf3,
Kazn, Fam217b, Pfas, Fn1, Nubp1, Lrat, Gm11084, Med10, Arl4d, Scoc, Ik, Tmem267, Unc13b, Esd, Fstl5, Nampt, Uqcrfs1, Snx13, Eme2, Cpeb3, Syt16, Psmd11, Tmem201, Kank2, Diablo,
Fancm, Parp16, Fam199x, Mmp9, Herc3, Zfp629, Ky, Ush2a, Fbln2, Srek1ip1, Pald1, Gpx7, Lrrc45, Elavl2, Gja1, Pate12, Fbxw7, Polr2e, Or4a39, Lmbr1l, Cfap74, Nemp1, Fbxl19, 1700029H14Rik, Kctd5,
Nicol1, Zbtb9, Scand1, Shld2, Slc39a3, Dnd1, Tmcc3, Wdr76, Wdpcp, Trappc4, Rd3, Cabp7, Nin, Klhl42, Coro1b, Fam32a, Zfp560, Prorp, Col10a1, Klhl24, Or2t1, Arpp21, Ryk, Rab22a, Vps13b,
Kptn, Fzr1, Sectm1a, Inka2, Gm10720, Or7g12, Zfp367, Cyfip1, Actr8, Esf1, Siva1, Rnf207, Hoxd4, Shld1, Gm14325, Exosc9, Tpgs2, Cse1l, Fcrla, Saxo4, Pip4k2c, Or10ak14, Tmem175, Ptpru, Tmpo,
Tmem168, Prpf31, Cilp2, Pigl, Gal3st4, Slc22a30, Tll1, Fam78b, Orai3, Slc10a4-ps, Cyld, Rorb, Krcc1, Megf11, Pfn1, Mier1, Pmpca, Prcc, Scx, Rnf216, Smc1a, Or51i1, Dusp23, Prelid3b, Kdm3b,
Ttc7, A1bg, Maml3, Krt39, Ccdc69, Rbm43, Bsnd, Evi5, Krtap10-34, Cela1, Tmem171, Ints2, Synpo2, Gm8108, H2aj, Dcaf10, Tmod4, Aggf1, Cplx2, Serpinb1a, Ppfia4, Gjd2, Srp72, Zfp758, Notum,
Skap2, Cables1, Bmf, Fmnl2, Setbp1, Naalad2, Or2w1, Plk2, Zfp280b, Manba, Nsmaf, Slc2a5, Nol12, Fkbp6, Aspdh, Cldn14, Ftsj3, Ces1b, Erp29, Zfp703, Camkv, Gtf2h2, Aven, Smarcc2, Plagl1,
Ccdc167, Tmem40, Tmem8b, Blm, Fubp1, Ift52, Pea15a, Brip1, Ccdc93, Sh3bgrl, Sinhcaf, Zmym1, Or10ad1, Cryab, Hs1bp3, Ptchd1, Arrdc2, Ndufb5, Or5p57, Trnp1, Traj7, Cldnd1, Plod2, Adam19, Rab7b,
Anapc2, Ajap1, Spats1, Abca7, Cbr4, Zfp974, Caps2, Lmo2, Idh3a, Capza1b, Krt42, Stx1b, Gpr84, Nat9, Wwp2, Foxd2, Rspo1, Smarcc1, Tada2a, Lap3, Ccdc90b, Jak2, Swsap1, Tamalin, Lrrc3,
Caly, Sfxn5, Galnt2, Rbp2, Dpt, Mia2, Kcnk1, Gjb2, Tmem248, Fbxo27, Anxa6, Trappc5, Trim26, Osbpl8, Hmcn2, Stk32c, Itpkb, Elovl6, St7l, Tex55, Brat1, Msln, Ccl5, Gml, Cotl1,
Casr, Trip11, Cep63, Vax1, Ppp3r2, Dnaaf4, Vamp3, Gm15446, Foxj3, Fgf14, Havcr1, Kifbp, Pros1, Marcks, Uqcc4, Rnasel, Tmem240, Sit1, Fbxw4, Zbtb37, Cd86, Adora3, B3gnt8, E4f1, Mis12,
Trpv5, Marchf4, Ca9, Wdr41, Gpr132, Pax8, Itga2, Pvr, Baz2a, Ctxn1, Mcub, Or5b12, Pdzd2, Lias, Zc3hav1l, Mitd1, Tbx22, Epha3, Gnao1, Dis3, Paqr5, Depdc1a, Osbpl10, Cd74, Usp49,
Gpatch11, Dsp, Dusp10, Ppp2r2a, Nolc1, Wscd1, Sh3rf2, Dsel, Letm1, Zfp708, Hapln1, Pkn3, Mrpl17, Dpm1, Mrps15, Wdfy1, Vrk3, Cdk19, Kifc3, Timeless, Sall4, Tmsb15l, Gm3086, Acot11, Cd300lb,
Inava, Lgals12, Vmn1r69, Mtrf1l, Gnal, Slc60a1, Ccnd2, Rnf151, Fos, Adam23, Shc3, Bex6, Ifi204, Zscan12, Hirip3, Pcm1, Kctd14, Rbm12b1, Acvr1c, Agpat2, Spz1, Lcmt1, P2rx5, Fastkd5, Azin2,
Krtap10-21, Apon, Cfhr4, Grm3, Ms4a8a, Mmp1b, Them7, Rxrg, Akna, Or6d12, Cul9, Gpr152, Preb, Slc38a3, Camk2b, Atp5mc2, Gmds, Mgp, Elp5, H2-Q2, Tspan2, Rap1gds1, Tmem160, Tmem232, Ptch2,
Majin, Zscan25, Wnk2, Maged2, Bag6, Oosp2, Ssc5d, Fzd2, Eid2b, Crh, Irf6, Zfp790, Ctc1, Slc38a12, Cct7, Chd3, Rad18, Nkain4, Cnga1, Actr5, Rwdd2b, Clcn3, Mpv17, Jakmip2, Sugp2,
Tgfbr3l, Vasn, Skint1, Shank1, Cavin3, Brpf3, Pla2g2c, Zfp553, Coq2, Pogk, Txndc16, Arfgef1, Mob2, Gabrd, Ndufaf2, Rab30, Snrpe, Il19, Rapgef4, Utp6, Gldn, Septin5, Prps1, Cep97, Slc19a2,
Arl3, Mrpl50, Prrt1, Elf2, Syne2, Krtap12-22, Tsr2, Suclg1, Stk25, Inpp1, Or13j1, Akirin1, Trim28, Cpeb4, Megf8, Gm19965, Psme1, Arhgef7, Insl5, Sass6, Sgo2b, Uspl1, Rcan3, Foxi1, Ppp3ca,
Fhl2, Pdzrn3, Trbj1-7, Map2k6, Dkk3, B130006D01Rik, Robo4, Mterf2, Chrac1, Bpifb5, Pcnx1, Sir2l1, Pank1, Gtf2ird2, Atp6v1b2, Men1, Mterf1a, Zfp462, Habp4, Cd109, B9d2, Dytn, Mtdh, Sypl1, Lsm12,
Cyp2f2, Runx3, Plppr3, Map1lc3b, Wdr45, Capza2, Crppa, Prelid2, Hspa1a, Or5w1b, Adgrg2, Enthd1, F2, Metap2, Hoxc10, Pls1, Cox20, Mrpl2, Glt28d2, Ctcf, Serinc1, Ankrd63, Exoc2, Ccdc82, Rps3,
Ap1ar, Zmynd12, Polr3c, Mpzl3, Lysmd1, Pak3, Zfp1, Csrnp1, Fam161a, Mycn, Gba2, Or5b94, Gsdmc4, Gdf1, Tagap1, Etfdh, Fam186b, Mzb1, Ccdc28a, Ripply1, Creb5, Septin10, Scarb2, Mt-Cyb, Qtman,
Fshr, Pus7, Fkbp2, Ppp4r4, Fhl4, Nipal1, Gjb6, Rnf39, Lvrn, Ofcc1, Btla, Chst2, Ppp1cc, Dyrk1a, Phc2, Vps54, Prkd3, Ddx25, Rpn2, Sacm1l, Nfkbib, Elane, Ica1, Psmc2, Slc5a9,
Tns1, Myo3b, Map2k5, Polr3g, Lhx9, Gm44501, Urod, Hsd17b14, Ifitm1, Vat1l, Scrn1, Lpcat1, Aunip, Zbtb20, Zfp719, Xpo1, Znhit3, Eif4g3, Ruvbl2, Mgat4f, Eml4, Btbd1, Kif19a, Or5w10, Stk11,
Gm3336, Zbtb45, Ttc5, Slc25a51, 5930422O12Rik, Igdcc3, Lcp2, Plekhd1, Lurap1, Smurf2, Dag1, Rpap1, Ly6k, Slco1a5, Efemp1, A230052G05Rik, Avp, Fndc11, Pkdcc, Lamp2, Gkn2, Calm1, Rhot2, Trnt1, Tst,
Slc51a, D630045J12Rik, Smagp, Paqr9, Try10, Cyp2j6, Trim39, Eci1, Agpat5, Ly6a, G3bp2, Ncapg2, Cwc27, Ptgdr2, Gtpbp2, Fam149b, Ermardl2, Hycc1, Smad4, Or2h2c, Itpr1, Spinkl, Slc22a8, Diras1, Cbx2,
Dnph1, Sptlc1, Lamb1, Snx19, Ufl1, Mrpl1, Prr11, Ccl3, Dph1, Vps16, Zfp746, Gata3, Svs6, Itga6, Mtpap, Nufip1, Klhl29, Ankrd33, Cmas, Svil, Smarca5, Adam21, Aqp6, D16Ertd472e, Tmem219,
Tmprss7, Fscn2, Qsox1, Hopx, Bcl10, Chtop, Trim58, Kcnh4, Mroh4, Gm10762, Clta, Prkd1, Gm8206, Higd1a, Gars1, Insm2, Fam20c, Plxna3, Raet1e, Cacna1h, Enkd1, Nudcd1, Mak16, Vmn1r6, Tmod1,
Il13ra2, Calhm2, Cr1l, Kat7, Hectd4, C2cd4a, Tfe3, Zfp707, Gm10842, Mesp2, Smo, H2-M5, Lsmem1, Mff, Csmd2, Mtnr1b, Akr1c6, 1810024B03Rik, Cldn34d, Or52h7, Tex16, Elf5, Stk17b, Clec2m, Cyp4a12a,
Ankmy1, Tmem178b, Bloc1s3, Dnaaf10, Camsap1, Ar, Zbed4, Clns1a, Ccdc179, Plek, Fam161b, Pbx3, Hyou1, Gm43302, 6430548M08Rik, Sf3b6, Pdpn, Armc1, Grik5, Chordc1, Sycp3, Fndc9, Gbe1, Naa40, Sult2a7,
Mapk8ip3, Rnft1, Il17b, Yars1, Scel, Tmem218, Nxpe5, Sp1, Nkapl, Vps37c, Pcna, Mtif2, Crebl2, C1qtnf5, Aldoart2, Zbtb48, Ggt6, Cdan1, Tsc1, Chrna6, Lgr4, Ubl7, Htatip2, Rrp7a, Rnf213,
Eng, Aspa, Gdi2, Nars1, Dipk1b, Clec2d, Gucy1b1, Bcl2l15, Snx22, Fancl, Slc66a1, Or7a37, Bbc3, Ifi44, Tnr, Dele1, Cend1, Lrit2, Cep128, Traj45, Hnrnpu, Plxna4, Gm14410, Garin1a, Acaa1b,
Mup6, Ccni, Rexo2, Pde2a, Abcb8, Chodl, Ect2l, Timmdc1, Pla2g4b, Ero1b, Cma1, Fzd1, Slbp, Ces2b, Timm8a1, Or5g26, Col16a1, Ccin, Mtg2, Nol4l, Sec23b, Gpr174, Or52e4, Ddr2, Slfn4,
H1f7, Gm13539, Lrrc8b, Ism1, Opa1, Scyl3, Tnfrsf13c, Gfra3, Abi1, Lsm14b, Krtap31-1, Nacc1, Irak1bp1, Crx, Pabpc1, Zfp606, Maml2, Ccnb1ip1, Sp6, Aif1, Rnaset2b, Zbtb22, Arhgap15, Bmp8a, Grip1,
Castor1, Ttc21b, Neu3, Vmn1r210, Fabp1, Lhfpl6, Casp6, Adar, Pnkd, Pja1, Zfp618, Sack1c, Bub3, Lhx3, Klb, Celsr3, Cntnap3, Akap8, Arhgef40, Bfsp1, Myl6, Fbxw15, Rexo4, Gm5134, Fabp12,
Bnip5, Tceal8, Tmprss6, Actn1, Efcab9, Mark4, Ftcd, Pakap, Dtx2, Slc25a27, Ccdc77, Pkhd1, Hscb, Zfp628, Tsacc, Itih5, Emc3, Rab1b, A530084C06Rik, Hps5, Cyp2r1, Tph1, Tomm22, Bmal2, Slc38a5,
Chek2, Gm26620, Fkrp, Senp8, Tpd52l2, Trim52, Eef2kmt, Ehmt1, Rragc, Krtap26-1, Calcoco2, Sbk2, Ceacam12, St6galnac3, Rnaseh2a, Adk, Cct5, Ildr1, Lrrc8e, Gmeb2, D6Ertd527e, Nol11, Trak1, Anks6, Lasp1,
Arhgap12, Kpna1, Traj4, Rraga, Ago1, Ndufa7, Serpina3b, Ticrr, Ints1, Rab17, Trappc2b, Tmem132d, Ppara, Or51a25, Npepl1, Tanc2, Muc5b, Cope, Adap1, Wdr95, Arrdc1, Ptcd3, Mta3, Mboat7, Vash2,
Or10d3, Npm3, Col4a5, Irx5, Pitrm1, Rad54l, Rnf181, Sucla2, Smtn, Zfp568, Idh3g, Adam3, Ptpra, Ly6g6e, Mylk2, Cdh10, Lgsn, Zfp985, Dnajc3, Il1rl1, Acss1, Tango2, Hrct1, Neurl1a, Igkv4-92
